Curated Gene Ontology annotations of one organism
Evidence codes: ISS sequence or structural similarity

mitochondrial inner membrane (cellular component, GO:0005743)
- mt-cyb (Cytochrome b): located in, ISS

Organism: Anguilla marmorata
